Phenotype: retention of the adrenal gland x-zone
Species: Mus musculus
Database: Mouse Genome Informatics, Mammalian Phenotype annotations of single-gene genotypes
Description: failure of the transient cortical layer juxtaposed to the medulla and the zona reticularis to degenerate after puberty in males or after pregnancy in females
Identifier: MP:0008297
Synonyms: persistent fetal x-zone; persistent foetal x-zone; retention of the fetal (adrenal gland) x-zone; retention of the foetal (adrenal gland) x-zone; retention of the x-zone
Parent terms: is a abnormal adrenal gland x-zone morphology; is a abnormal programmed cell death

Genes whose perturbation gives this phenotype (5):
- Cpap (centrosome assembly and centriole elongation protein): Cpap<tm1a(EUCOMM)Wtsi>/Cpap<tm1a(EUCOMM)Wtsi> PMID:23166506
- Kiss1 (KiSS-1 metastasis-suppressor): Kiss1<tm1Coll>/Kiss1<tm1Coll> PMID:17563351
- Kiss1r (KISS1 receptor): Kiss1r<tm1Coll>/Kiss1r<tm1Coll> PMID:14573733
- Nr0b1 (nuclear receptor subfamily 0, group B, member 1): Nr0b1<tm1.1Lja>/Y PMID:9843206
- Nr5a1 (nuclear receptor subfamily 5, group A, member 1): Nr5a1<tm1.1Hain>/Nr5a1<tm1.1Hain> PMID:21820362; Nr5a1<tm1.1Hain>/Nr5a1<+> PMID:21820362
